Organism: Pseudomonas aeruginosa PAO1
Source: Gene Ontology annotations
Aspect: molecular function
Evidence codes: IMP mutant phenotype

Genes annotated directly (1):
- lptA: enables, IMP PMID:16079332

Further genes annotated to more specific terms (4):
- PA3267 (hypothetical protein)
- PA0358 (hypothetical protein)
- PA4351 (acyltransferase)
- PA2537 (acyltransferase)

GO term: lysophosphatidic acid acyltransferase activity
Catalysis of the transfer of acyl groups from an acyl-CoA to lysophosphatidic acid to form phosphatidic acid.
Identifier: GO:0042171
Synonyms: LPAAT activity
Parent terms: is a lysophospholipid acyltransferase activity
Child terms with annotated genes: 1-acylglycerol-3-phosphate O-acyltransferase activity (5)
